Organism: Homo sapiens
Source: SynGO expert annotations, shown on human orthologs

Genes annotated directly (24):
- KCNMA1 (potassium calcium-activated channel subfamily M alpha 1): (Intact tissue, Antagonist / agonist, Whole-cell patch clamp) PMID 11739569
- GRIK3 (glutamate ionotropic receptor kainate type subunit 3): (Intact tissue, Non-neuronal tissue, Genetic transformation, Over-expression, Whole-cell patch clamp, Western blot, Biochemical fractionation) PMID 17620617
- GABRA5 (gamma-aminobutyric acid type A receptor subunit alpha5): (Non-neuronal tissue, Over-expression, Whole-cell patch clamp) PMID 17681556
- GRIK2 (glutamate ionotropic receptor kainate type subunit 2): (Intact tissue, Non-neuronal tissue, Over-expression, Whole-cell patch clamp, Western blot, Biochemical fractionation) PMID 17620617
- GRIN2B (glutamate ionotropic receptor NMDA type subunit 2B): (Non-neuronal tissue, Over-expression, Whole-cell patch clamp) PMID 19666514
- GRIA1 (glutamate ionotropic receptor AMPA type subunit 1): (Non-neuronal tissue, Over-expression, Whole-cell patch clamp) PMID 8824304
- GRIN2A (glutamate ionotropic receptor NMDA type subunit 2A): (Intact tissue, Non-neuronal tissue, Over-expression, Antagonist / agonist, Whole-cell patch clamp) PMID 19666514
- GABRB2 (gamma-aminobutyric acid type A receptor subunit beta2): (Non-neuronal tissue, Over-expression, Whole-cell patch clamp) PMID 26592470
- GRIK5 (glutamate ionotropic receptor kainate type subunit 5): (Non-neuronal tissue, Over-expression, Whole-cell patch clamp) PMID 18562611; (Non-neuronal tissue, Over-expression, Whole-cell patch clamp) PMID 20026616
- GRIA3 (glutamate ionotropic receptor AMPA type subunit 3): (Non-neuronal tissue, Over-expression, Whole-cell patch clamp) PMID 12670305
- GLRA1 (glycine receptor alpha 1): (Non-neuronal tissue, Over-expression, Whole-cell patch clamp) PMID 8137830
- GRIN3B (glutamate ionotropic receptor NMDA type subunit 3B): (Non-neuronal tissue, Over-expression, Whole-cell patch clamp) PMID 22564863
- GABRA2 (gamma-aminobutyric acid type A receptor subunit alpha2): (Non-neuronal tissue, Over-expression, Whole-cell patch clamp) PMID 22711532
- GRIA2 (glutamate ionotropic receptor AMPA type subunit 2): (Non-neuronal tissue, Over-expression, Whole-cell patch clamp) PMID 10704491
- GRIN1 (glutamate ionotropic receptor NMDA type subunit 1): (Intact tissue, Non-neuronal tissue, Over-expression, Antagonist / agonist, Whole-cell patch clamp) PMID 19666514
- GRIK1 (glutamate ionotropic receptor kainate type subunit 1): (Non-neuronal tissue, Over-expression, Whole-cell patch clamp) PMID 1373382
- GRIN2D (glutamate ionotropic receptor NMDA type subunit 2D): (Non-neuronal tissue, Over-expression, Whole-cell patch clamp) PMID 8886398
- GABRA1 (gamma-aminobutyric acid type A receptor subunit alpha1): (Non-neuronal tissue, Over-expression, Whole-cell patch clamp) PMID 22539847
- GABRB1 (gamma-aminobutyric acid type A receptor subunit beta1): (Non-neuronal tissue, Over-expression, Whole-cell patch clamp) PMID 26950270
- GABRA3 (gamma-aminobutyric acid type A receptor subunit alpha3): (Non-neuronal tissue, Over-expression, Whole-cell patch clamp) PMID 22539847
- GRIA4 (glutamate ionotropic receptor AMPA type subunit 4): (Non-neuronal tissue, Over-expression, Whole-cell patch clamp) PMID 12670305
- GRIK4 (glutamate ionotropic receptor kainate type subunit 4): (Non-neuronal tissue, Over-expression, Whole-cell patch clamp) PMID 20026616
- HTR3A (5-hydroxytryptamine receptor 3A): (Non-neuronal tissue, Over-expression, Whole-cell patch clamp) PMID 25989383
- GABRR1 (gamma-aminobutyric acid type A receptor subunit rho1): (Intact tissue, Antagonist / agonist, Whole-cell patch clamp) PMID 23583111

Synaptic term: ligand-gated ion channel activity involved in regulation of presynaptic membrane potential
Identifier: GO:0099507
Parent terms: under regulation of presynaptic membrane potential
